GO term: protein localization to phagophore assembly site
Species: Drosophila melanogaster
Database: Gene Ontology annotations
Description: Any process in which a protein is transported to, or maintained at, the phagophore assembly site (PAS).
Identifier: GO:0034497
Synonyms: protein localisation to phagophore assembly site; protein localization to PAS
Parent terms: is a intracellular protein localization; part of autophagosome assembly
Aspect: biological process
Evidence codes: IBA biological aspect of ancestor

Genes annotated directly: involved in, IBA (5):
Atg18b, Atg18a, Atg9, CG11975, Atg13
